Organism: Saccharomyces cerevisiae S288C
Source: Gene Ontology annotations
Aspect: biological process
Evidence codes: IGI genetic interaction

Genes annotated directly (1):
- SUT1 (Sut1p): involved in, IGI with SUT2 PMID:23872066

GO term: positive regulation of conjugation with cellular fusion
Any process that increases the rate or frequency of conjugation with cellular fusion.
Identifier: GO:0031139
Synonyms: up regulation of conjugation with cellular fusion; up-regulation of conjugation with cellular fusion; upregulation of conjugation with cellular fusion
Parent terms: is a regulation of conjugation with cellular fusion; is a positive regulation of reproductive process
Regulates: positively regulates conjugation with cellular fusion
